TOM1
Homo sapiens, miEAA, NPInter mature

microRNAs (28):
hsa-miR-219a-1-3p, hsa-miR-708-3p, hsa-miR-195-3p, hsa-miR-2110, hsa-miR-532-3p, hsa-miR-15b-5p, hsa-miR-1470, hsa-miR-326, hsa-miR-16-1-3p, hsa-miR-4267, hsa-miR-3142, hsa-miR-432-3p, hsa-miR-1262, hsa-miR-542-3p, hsa-miR-1255a, hsa-miR-497-3p, hsa-miR-147a, hsa-miR-3139, hsa-miR-431-3p, hsa-miR-28-3p, hsa-miR-424-5p, hsa-miR-526b-3p, hsa-miR-608, hsa-miR-1260b, hsa-miR-10a-3p,
hsa-miR-766-3p, hsa-miR-330-3p, hsa-miR-1255b-5p
